# hsa-miR-30d

Organism: Homo sapiens
Source: Harmonizome dataset TargetScan Predicted Nonconserved microRNA Targets
Set type: microRNA
Association: target gene-microRNA associations predicted using nonconserved miRNA seed sequences
Measurement: association by computational motif search

Genes (220):
RHD BCL10 MROH9 ADGRF1 BEST4 RARRES1 C14orf39 MEIOB SLCO6A1 CCDC97 FOXJ2 EXOC6 ANXA2R PDCD2L TDRP RAB2A SCML1 NUP93 SAMHD1 TM4SF20 TOPBP1 PRG4 TRPC5OS EEPD1 PPP1R2
SCEL HACE1 L3MBTL4 FUCA1 TM4SF1 FAM24A FAM169BP UGT2A3 ZFAND1 CCNA1 PCMTD2 LYPLAL1 PNPLA1 HNRNPA2B1 YY2 ALDH2 CALHM5 TSEN15 DLD RCHY1 ATG12 DEPDC4 PMPCB WDR64 RGS22
ELOVL2 NUCKS1 SCML2 LRRC8B CEP112 KIAA0408 SLC4A8 ARHGEF12 GNRHR ABCG5 RGPD6 MMP21 RGPD8 MTCL3 CDHR1 ZFY PGBD2 RGPD5 ZNF529 STAT1 DLGAP1 ASB2 RGS1 PTPN20 MTBP
IKBIP TCF24 SNX16 CCSER1 SLC26A11 CPE PARP15 TPP2 DOK5 SPA17 TVP23B ZCRB1 ECT2L NDUFC2 QRFPR PRDM13 ZNF711 SELENOS SP4 EEF1A1 OSGEPL1 HDAC9 HTR1F GK MAP3K15
FLVCR1 KIF11 MRI1 DSP MYOZ2 TEPSIN VCPKMT PRLR LIMS1 PHLDB2 TNFSF9 LRRC17 IQCB1 ZNF277 NCEH1 OR11A1 COMMD2 GPR19 ZFP91 MIMS2 EYS SH3YL1 SPTLC3 CLASP2 HAO1
GATA5 CFDP1 ALG10 MOB3B PATL2 CRB1 PHIP TBC1D30 RPUSD4 ENPP5 SMIM15 CDC7 ZNF547 MS4A7 SNIP1 MICB CEP170 KLHL29 MYO1H MTHFD2L TRAF3IP2 SHISA3 SNRNP48 SLC30A2 BOD1L1
DMD IL7 FMR1NB CCL16 NDUFA9 TLL1 CPSF6 FCN1 DLGAP2 RTKN2 LYRM7 TOMM20 IRAK1BP1 PAQR9 USP22 NT5C3A ANKRD20A4P ANKRD20A1 ANKRD20A2P RPGRIP1L SCARA3 FAN1 DBT CCN3 TMEM87B
GCG CHI3L1 LPCAT2 CLEC2D ZFP1 SLC25A21 AR SERINC3 SLC35G2 DAPP1 ARHGAP29 DIXDC1 RNF168 DIPK1A RTCB EIF5 CCDC14 ZIC1 TMEM35A TRA2B PDGFA KIAA1328 MGAT2 PLIN3 RANBP2
PELO VENTX BRIP1 ZP4 TGDS PTPN13 ETFBKMT CREB1 WDR26 ERI2 ZNF175 NCAM2 LRRK2 DNAJC3 ANKRA2 TMEM86A RNF213 SLC6A3 POLE3 INCENP

Link: http://www.targetscan.org/cgi-bin/targetscan/vert_70/targetscan.cgi?mirg=hsa-miR-30d
